MYELOMA MF SUBGROUP UP
Homo sapiens, SignatureDB (Staudt laboratory)

Genes (47):
ABHD12, ABLIM1, AGMAT, APOBEC3A, ARHGAP6, ARID5A, ARPC1B, ATP13A2, CCDC86, CD109, CDH1, CEBPD, COTL1, CX3CR1, CXCL12, DEFB4A, WHRN, DOCK4, DPYSL2, FAM174B, TMEM255A, GPM6B, GREB1, ITGB7, LCP2, LOC643201, MCTP1, MFAP2, NMU, NTRK2, NUAK1, PEBP1, PYGB, RASSF4, RNASE6, SFRP2, SHMT1, SLC25A20, SMARCA1, SPP1, TLR4, TMEM37, SYNDIG1, TMPRSS15, TRIM47, TUBB2B, TYMP
